microRNA set: carbohydrate biosynthetic process
Species: Homo sapiens
Database: miEAA, miRPathDB GO Biological process mature

microRNAs (17):
- hsa-miR-422a
- hsa-miR-574-3p
- hsa-miR-125a-5p
- hsa-miR-22-3p
- hsa-miR-106b-3p
- hsa-miR-126-3p
- hsa-miR-5003-5p
- hsa-miR-4687-3p
- hsa-miR-206
- hsa-miR-199a-5p
- hsa-miR-203a-3p
- hsa-miR-184
- hsa-miR-200c-3p
- hsa-miR-9-3p
- hsa-miR-425-3p
- hsa-miR-339-3p
- hsa-miR-3177-3p
